Organism: Drosophila melanogaster
Source: Alliance of Genome Resources curated wild-type expression

Genes expressed here (1):
- glob1 (globin 1): (pharate adult stage P15(i), RNA in situ) PMID:12048208; (pharate adult stage P9, RNA in situ) PMID:12048208; 29 more

Further genes annotated to more specific terms (7):
- CG2310 (uncharacterized protein)
- CG4017 (uncharacterized protein)
- Cpr51A (Cuticular protein 51A)
- cysu (Curly Su)
- mas (masquerade)
- Mipp1 (Multiple inositol polyphosphate phosphatase 1)
- Osi20 (Osiris 20)

Structure: tracheole
Terminal branch of the tracheal system. Tracheoles consist of fine cuticular tubes (around 1 micrometer in diameter or less) that extend from individual tracheolar cells. Tracheoles lack a mestracheon.
Identifier: FBbt:00005047
Parent terms: is a cell component; part of tracheolar cell
Child terms with annotated genes: embryonic tracheole (7)
